spleen (part 5 of 6)
Mus musculus, Alliance of Genome Resources curated wild-type expression

Identifier: EMAPA:18767
Parent terms: is a hemolymphoid system gland; part of hemolymphoid system; part of immune system
Child terms with annotated genes: spleen capsule (28); spleen pulp (91); spleen smooth muscle (1); spleen trabeculum (24); spleen marginal zone (7); spleen marginal sinus (3); spleen vascular element (6)
Aspect: anatomical structure

Genes expressed here, continued:
- Klf6: (TS28, northern) PMID:10570007
- Arhgdib: (TS28, northern) PMID:7512369
- Erbb2: (TS28, RT-PCR)
- Mdm4: (TS28, northern) PMID:8895579
- Cmtr1: (TS28, RT-PCR) PMID:40902840
- Sesn1: (TS28, knock-in reporter) PMID:24194600
- Adar: (TS28, knock-in reporter) PMID:24194600
- Tet2: (TS28, RT-PCR) PMID:20639862
- Zfp62 (zinc finger protein 62): (TS28, northern) PMID:8808410
- Vps26c: (TS28, northern) PMID:9399594
- Pde1b: (TS28, RT-PCR)
- Ly6g5b: (TS28, RT-PCR) PMID:12079290
- Ptger3: (TS28, RT-PCR)
- Fzd3: (TS28, RT-PCR) PMID:18800919; (TS28, RT-PCR) PMID:9160667
- Prkcz: (TS28, RT-PCR)
- Arpc5l: (TS28, knock-in reporter) PMID:24194600
- Pcnx3: (TS28, knock-in reporter) PMID:24194600
- D11Pas57: (TS28, RT-PCR) PMID:12383505
- Rora (RAR-related orphan receptor alpha): (TS28, northern) PMID:7838156
- Pdk4: (TS27, RT-PCR) PMID:22154759; (TS28, RT-PCR) PMID:22154759; 2 more
- Kidins220: (TS28, RT-PCR) PMID:26083449
- Vav2: (TS28, northern) PMID:8710375; (TS28, RT-PCR)
- Me1: (TS25, RT-PCR) PMID:22154759; (TS28, RT-PCR) PMID:22154759; 1 more
- H3f3a: (TS28, RT-PCR) PMID:26159997
- Mmp23: (TS28, RT-PCR) PMID:10471791
- Cul5: (TS28, knock-in reporter) PMID:24194600
- Hsph1: (TS28, RT-PCR)
- Sacm1l: (TS28, knock-in reporter) PMID:24194600
- Slc7a2: (TS28, RT-PCR) PMID:9334265; (TS28, knock-in reporter) PMID:24194600
- Mag: (TS28, RT-PCR)
- Hhex: (TS28, northern) PMID:9599004
- Cd247: (TS28, RT-PCR)
- Hbq1a: (TS28, knock-in reporter) PMID:24194600
- Rps4x: (TS28, RT-PCR)
- Mims2 (mitochondrial inner membrane scaffold 2): (TS28, RT-PCR) PMID:30366982
- Ppm1k (protein phosphatase 1K (PP2C domain containing)): (TS28, western) PMID:22589535
- Clpx: (TS28, knock-in reporter) PMID:24194600
- Dbn1: (TS28, knock-in reporter) PMID:24194600
- Atad2: (TS28, RT-PCR) PMID:20581866
- Epb41: (TS28, knock-in reporter) PMID:24194600
- H4c17 (H4 clustered histone 17): (TS27, RT-PCR) PMID:21605641; (TS28, RT-PCR) PMID:21605641
- Ropn1l: (TS28, RT-PCR) PMID:8842733
- Kdr: (TS28, western) PMID:41015105; (TS28, immunohistochemistry) PMID:21705651; 2 more
- Srp9: (TS28, knock-in reporter) PMID:24194600
- Recql4: (TS28, northern) PMID:19720120; (TS28, knock-in reporter) PMID:24194600
- Pygo2: (TS28, northern) PMID:15234002; (TS28, knock-in reporter) PMID:24194600
- Dok2: (TS28, western) PMID:10428862
- Lifr: (TS28, northern) PMID:8621407
- Ccm2l: (TS28, northern) PMID:22898778; (TS28, RT-PCR) PMID:22898778
- Fmn1: (TS28, northern) PMID:2392150; (TS28, RT-PCR) PMID:26272686
- Mrpl23: (TS28, northern) PMID:9344651; (TS28, RT-PCR) PMID:9344651
- Lpcat3: (TS26, RT-PCR) PMID:25898003
- Laptm4a: (TS28, RT-PCR)
- Tpk1: (TS28, northern) PMID:10567383
- Dcp2 (decapping mRNA 2): (TS28, western) PMID:21070968
- Cdk5: (TS28, RT-PCR)
- Ccr6: (TS28, RT-PCR); (TS28, knock-in reporter); 1 more
- H2-Q4: (TS28, RT-PCR) PMID:18416856
- Dido1: (TS28, northern) PMID:10393935
- Ift88: (TS28, knock-in reporter) PMID:24194600
- Mbnl1: (TS28, northern) PMID:12915312
- Atp6v1c1: (TS28, northern) PMID:12527205
- Aire: (TS28, northern) PMID:10925280
- Mmp21: (TS28, RT-PCR) PMID:14691307
- Impa1: (TS28, western) PMID:23205734
- Hp: (TS28, northern) PMID:9300815; (TS27, northern) PMID:9300815; 1 more
- Orc2: (TS28, northern) PMID:8808289
- Med24: (TS28, northern) PMID:12093747
- St8sia1: (TS28, RT-PCR) PMID:10381338
- Amy: (TS28, RT-PCR)
- Zpr1: (TS28, northern) PMID:8650580
- Antxr1: (TS28, RT-PCR) PMID:32244499; (TS27, RT-PCR) PMID:32244499
- Rcc2: (TS28, knock-in reporter) PMID:24194600
- Nfatc1: (TS28, northern) PMID:9388475
- H4c4: (TS28, RT-PCR) PMID:21605641; (TS27, RT-PCR) PMID:21605641
- Cyp4b1: (TS28, RT-PCR) PMID:15752708; (TS28, RT-PCR) PMID:12745259
- Bambi: (TS28, knock-in reporter) PMID:24194600
- B2m: (TS28, knock-in reporter) PMID:24194600
- Nbn: (TS28, northern) PMID:10915761; (TS28, northern) PMID:10640816
- Fat4: (TS28, RT-PCR) PMID:16059920
- Ccny: (TS28, RT-PCR) PMID:27203244; (TS28, western) PMID:27203244
- Fam20a: (TS28, knock-in reporter) PMID:24194600
- D11Pas73: (TS28, RT-PCR) PMID:12383505
- Clns1a: (TS28, northern) PMID:9073507
- Notch4: (TS28, RT-PCR)
- Trak2: (TS28, western) PMID:23395375
- Rgs5: (TS28, knock-in reporter); (TS28, RT-PCR)
- Celf1: (TS28, western) PMID:11158314
- Cybb (cytochrome b-245, beta polypeptide): (TS26, northern) PMID:9611252; (TS28, RT-PCR)
- Ric8a (RIC8 guanine nucleotide exchange factor A): (TS28, RT-PCR) PMID:17431699; (TS28, knock-in reporter) PMID:24194600
- Tuba1a (tubulin, alpha 1A): (TS27, northern) PMID:3839797; (TS28, western) PMID:23720746; 3 more
- Tcea2: (TS28, RT-PCR) PMID:23169579
- Slc18a1: (TS28, RT-PCR)
- Vsx1: (TS27, RT-PCR) PMID:11731243; (TS28, northern) PMID:11731243
- Wdr45: (TS28, western) PMID:34799629
- Otx1: (TS28, RT-PCR) PMID:12934017
- Pxn: (TS28, RT-PCR) PMID:9712867; (TS28, western) PMID:9712867
- F11r: (TS28, RT-PCR) PMID:16914739
- Pbx3: (TS28, RT-PCR) PMID:11335119
- Camk2n1os: (TS28, RT-PCR) PMID:20693275
- Hey2: (TS28, northern) PMID:10692439
- Smarcd2: (TS28, knock-in reporter) PMID:24194600
- Bub1: (TS28, RT-PCR) PMID:8842733; (TS28, northern) PMID:9889005
- Dlg1: (TS28, northern) PMID:18618587
- Cyb5d1: (TS28, knock-in reporter) PMID:24194600
- Dusp16: (TS28, RT-PCR) PMID:27914912
- Zfp276: (TS28, northern) PMID:10936049
- Med1: (TS28, northern) PMID:12093747; (TS28, northern) PMID:9325263
- Hint2: (TS28, RT-PCR) PMID:12748294
- Mdk: (TS28, knock-in reporter) PMID:24194600
- Rin3: (TS28, knock-in reporter) PMID:24194600
- B3galnt1 (UDP-GalNAc:betaGlcNAc beta 1,3-galactosaminyltransferase, polypeptide 1): (TS28, RT-PCR) PMID:17431699; (TS28, RT-PCR)
- Adamts4: (TS28, RT-PCR)
- Atp5po (ATP synthase peripheral stalk subunit OSCP): (TS28, knock-in reporter) PMID:24194600
- Dnajb12: (TS28, knock-in reporter) PMID:24194600
- Dgcr6: (TS28, northern) PMID:9605865; (TS28, RT-PCR) PMID:14614146
- Slc13a1 (solute carrier family 13 (sodium/sulfate symporters), member 1): (TS28, RT-PCR) PMID:31202927
- Nek1 (NIMA (never in mitosis gene a)-related expressed kinase 1): (TS28, western) PMID:25030234; (TS28, western) PMID:16603261
- Slc7a8 (solute carrier family 7 (cationic amino acid transporter, y+ system), member 8): (TS28, RT-PCR)
- Ttc36: (TS28, RT-PCR) PMID:27826126
- Slitrk6: (TS28, northern) PMID:14550773
- Cxcr4: (TS28, RT-PCR) PMID:14512296; (TS28, northern) PMID:16940167; 1 more
- Amigo2 (adhesion molecule with Ig like domain 2): (TS28, RT-PCR) PMID:12629050
- C1qtnf7: (TS28, knock-in reporter) PMID:24194600
- Mlph: (TS28, northern) PMID:11504925; (TS28, RT-PCR) PMID:12221080
- Cdh23: (TS28, RT-PCR) PMID:11138008
- Ubxn8: (TS28, northern) PMID:9931425
- Casp8: (TS28, northern) PMID:9837723; (TS28, northern) PMID:9654089
- Ptk2: (TS28, RT-PCR)
- Bak1 (BCL2-antagonist/killer 1): (TS28, RNase protection) PMID:11278671; (TS28, RT-PCR)
- Chtf18: (TS28, northern) PMID:18250106; (TS28, knock-in reporter) PMID:24194600
- Cpm: (TS28, RT-PCR) PMID:19200403
- Jph2: (TS28, northern) PMID:10949023
- Prkca: (TS28, RT-PCR)
- Slc50a1 (solute carrier family 50 (sugar transporter), member 1): (TS28, knock-in reporter) PMID:24194600
- Dctn2: (TS28, knock-in reporter) PMID:24194600
- Tnfrsf17: (TS28, western) PMID:24444792; (TS28, RT-PCR) PMID:28911883
- Rab5c: (TS28, northern) PMID:8486736
- Hopx: (TS28, northern) PMID:12297045
- Rab11fip5: (TS28, knock-in reporter) PMID:24194600
- Cth: (TS28, western) PMID:15038791; (TS28, northern) PMID:15038791
- Dnajc7: (TS28, knock-in reporter) PMID:24194600
- Bgn (biglycan): (TS28, northern) PMID:11152695; (TS28, northern) PMID:8595907
- Cnot6: (TS28, western) PMID:21741365
- Nid1: (TS28, immunohistochemistry) PMID:12243745; (TS28, northern) PMID:12243745; 1 more
- Ppia: (TS28, RT-PCR) PMID:17611540; (TS28, northern) PMID:9559670
- Ly6e: (TS28, RT-PCR) PMID:28679758
- Mfsd11: (TS28, RT-PCR) PMID:27272503
- Crybg1: (TS28, northern) PMID:9716656
- Clec7a: (TS28, RT-PCR) PMID:31202927
- Grb2: (TS28, RT-PCR); (TS28, northern) PMID:7689150
- Sema3d: (TS28, RT-PCR) PMID:25839327
- Rbm8a2: (TS28, RT-PCR) PMID:16009965
- Picalm: (TS28, western) PMID:25552701
- Commd9: (TS28, knock-in reporter) PMID:24194600
- Pkd1: (TS28, knock-in reporter) PMID:24194600
- Nbea: (TS28, RT-PCR) PMID:15071111
- Gabpb1: (TS28, RT-PCR) PMID:15656975; (TS28, northern) PMID:15656975
- Fscn1: (TS28, western) PMID:7738015; (TS28, knock-in reporter) PMID:24194600; 1 more
- Slc61a1 (solute carrier family 61 member 1): (TS28, RT-PCR) PMID:27272503
- Naip1 (NLR family, apoptosis inhibitory protein 1): (TS28, RT-PCR)
- Itgb5: (TS28, RT-PCR)
- Borcs6: (TS28, knock-in reporter) PMID:24194600
- Tmem100: (TS27, knock-in reporter) PMID:25538155
- Pfn1: (TS28, western) PMID:11274401; (TS28, northern) PMID:7720072; 1 more
- Tpsb2 (tryptase beta 2): (TS28, RT-PCR) PMID:14583634
- Hrc: (TS28, RT-PCR) PMID:15777620
- Mcoln1: (TS28, northern) PMID:11897010
- Vcan: (TS28, RT-PCR) PMID:8530092
- Slc2a3: (TS28, RT-PCR); (TS28, RT-PCR) PMID:31202927
- Tnxb: (TS28, knock-in reporter) PMID:24194600
- B4galt1 (UDP-Gal:betaGlcNAc beta 1,4- galactosyltransferase, polypeptide 1): (TS28, northern) PMID:11145975
- Mrtfa: (TS28, northern) PMID:12397177
- Zfx: (TS28, northern) PMID:1691708
- Il7: (TS28, knock-in reporter) PMID:22786774
- Nupr1: (TS28, RT-PCR) PMID:16374777
- Ring1: (TS28, RT-PCR) PMID:15112104
- Sco1: (TS28, northern) PMID:20864674
- Apbb1ip: (TS28, northern) PMID:9407065
- Mef2c: (TS28, RT-PCR) PMID:31202927
- Cfl2: (TS28, northern) PMID:11809832
- Ksr1: (TS28, RT-PCR) PMID:12133899
- Epo: (TS25, RT-PCR) PMID:9108390; (TS26, RT-PCR) PMID:9108390
- Ogdh: (TS28, RT-PCR) PMID:16901643
- Extl3: (TS28, northern) PMID:14618397
- Pon3: (TS28, RT-PCR); (TS28, RT-PCR) PMID:12840045
- Pnn: (TS28, northern) PMID:16427813
- Stat5b: (TS28, RT-PCR)
- Chd8: (TS28, RT-PCR) PMID:27602517; (TS28, western) PMID:27602517
- 3425401B19Rik: (TS28, RT-PCR) PMID:38950288
- Nanog (Nanog homeobox): (TS28, RT-PCR) PMID:15108323
- Snx3: (TS28, knock-in reporter) PMID:24194600
- Nt5e: (TS28, RT-PCR)
- Cripto: (TS28, RNase protection) PMID:7916676
- Srgap2: (TS28, northern) PMID:11672528
- Bmp4: (TS28, northern) PMID:1460021
- Cnot7: (TS28, western) PMID:21741365
- Prmt1: (TS28, northern) PMID:10848611; (TS28, RT-PCR) PMID:10848611
- Septin9 (septin 9): (TS28, northern) PMID:10666245; (TS28, northern) PMID:12039034
- Lmbr1: (TS28, RT-PCR)
- Tlr2: (TS28, RT-PCR)
- Bglap3 (bone gamma-carboxyglutamate protein 3): (TS28, RT-PCR) PMID:8288580; (TS28, RT-PCR) PMID:31202927
- Plac8: (TS28, northern) PMID:12758124
- Abcg2: (TS28, knock-in reporter) PMID:24194600
- Mir92-2: (TS28, RT-PCR) PMID:17597072
- Nme3: (TS28, northern) PMID:12383506
- Hcrtr2: (TS28, RT-PCR) PMID:15256537
- Itga7: (TS28, RT-PCR)
- Vpreb1b: (TS28, RT-PCR) PMID:8625987
- Dixdc1: (TS28, northern) PMID:15857680; (TS28, western) PMID:15857680; 1 more
- Cd59b: (TS28, RT-PCR) PMID:11471050
- Tgfbr1 (transforming growth factor, beta receptor I): (TS28, knock-in reporter); (TS28, RT-PCR)
- Sp5: (TS28, knock-in reporter) PMID:24194600
- Jam3: (TS28, knock-in reporter) PMID:24194600; (TS28, RT-PCR) PMID:16914739
- Anxa5 (annexin A5): (TS28, RT-PCR)
- Prg3: (TS28, knock-in reporter) PMID:24194600; (TS28, RT-PCR) PMID:10770291
- Adamtsl2: (TS28, northern) PMID:17509843
- Cspp1: (TS28, RT-PCR) PMID:17431699
- Bcl2a1d: (TS28, RT-PCR) PMID:31202927
- Maf: (TS27, northern) PMID:12381733
- Fbxl9: (TS28, RT-PCR) PMID:15537664
- Ccnd3: (TS28, northern) PMID:9052931; (TS24, western) PMID:12502747
- Ift46: (TS28, northern) PMID:17720815
- Cyp46a1: (TS28, RT-PCR) PMID:12745259
- Mtmr3: (TS28, knock-in reporter) PMID:24194600
- Ndc1: (TS28, RT-PCR) PMID:24045954
- Osbpl8: (TS28, RT-PCR) PMID:27399837; (TS28, RT-PCR) PMID:12215260
- Aurka: (TS28, northern) PMID:9205101
- P3h1: (TS28, knock-in reporter) PMID:24194600; (TS28, RT-PCR) PMID:19652424
- Ets2: (TS28, northern) PMID:7689222
- Prkcg: (TS28, RT-PCR) PMID:18603407; (TS28, RT-PCR)
- Nin: (TS28, knock-in reporter) PMID:24194600
- Esr1: (TS28, RT-PCR)
- Tcf20: (TS28, northern) PMID:10849425
- Glrp1: (TS28, RT-PCR)
- Ak2 (adenylate kinase 2): (TS28, RT-PCR); (TS28, RT-PCR) PMID:24587121; 1 more
- Acvrl1: (TS28, knock-in reporter); (TS28, RT-PCR)
- Zeb2: (TS28, northern) PMID:16957952; (TS28, northern) PMID:11448942; 1 more
- Tacc3: (TS28, northern) PMID:11847113
- Ahrr: (TS28, knock-in reporter) PMID:24194600
- Tnfrsf11b: (TS28, northern) PMID:9108485
- Lgals4: (TS28, RT-PCR) PMID:16786157
- Nprl3: (TS28, northern) PMID:8838797
- Rrbp1: (TS28, northern) PMID:11167022
- Cyp26a1: (TS28, RT-PCR) PMID:12745259
- Pik3r3: (TS28, northern) PMID:7542745
- Pitpnm1: (TS28, western) PMID:9245688; (TS28, northern) PMID:9245688
- Brsk1: (TS28, northern) PMID:19648910
- Peg10 (paternally expressed 10): (TS28, RT-PCR) PMID:15716091
- Mycn: (TS28, northern) PMID:2470008; (TS27, northern) PMID:2470008
- Hnrnpa2b1: (TS28, RT-PCR) PMID:28077597; (TS28, western) PMID:28077597
- Hsd17b1: (TS28, northern) PMID:9224647
- Sp4: (TS28, northern) PMID:8660867
- Wwox: (TS28, immunohistochemistry) PMID:17360458; (TS28, western) PMID:17360458
- Mreg (melanoregulin): (TS28, northern) PMID:15550542
- Ucp2: (TS28, northern) PMID:9666083
- Nubp1: (TS28, northern) PMID:10486206
- Pvalb: (TS28, RT-PCR)
- Zfp148: (TS28, RT-PCR) PMID:31455666; (TS28, knock-in reporter) PMID:24194600
- Eci2: (TS28, knock-in reporter) PMID:24194600
- Macrod2: (TS28, RT-PCR) PMID:30619475
- D11Pas22: (TS28, RT-PCR) PMID:12383505
- Limch1: (TS28, knock-in reporter) PMID:24194600
- Cenpt: (TS28, RT-PCR) PMID:15537664
- Lama5: (TS28, knock-in reporter) PMID:24194600
- St6gal1: (TS28, RT-PCR) PMID:12966079; (TS28, RT-PCR) PMID:10381338
- Naa15: (TS28, northern) PMID:11297529
- Pias3: (TS28, RT-PCR) PMID:10854042
- Adamts15 (ADAM metallopeptidase with thrombospondin type 1 motif 15): (TS28, knock-in reporter) PMID:24194600
- Slc37a4: (TS28, northern) PMID:9822626
- Pou5f1: (TS28, RT-PCR) PMID:12787504; (TS28, RNase protection) PMID:1972777; 1 more
- Hbb-bh2: (TS28, knock-in reporter) PMID:24194600
- Inhbb: (TS28, knock-in reporter) PMID:24194600
- Ryk: (TS28, northern) PMID:1334548; (TS28, northern) PMID:8346215; 1 more
- Kirrel2: (TS28, RT-PCR) PMID:15927725
- Ypel3: (TS28, knock-in reporter) PMID:24194600
- Fos: (TS28, RT-PCR)
- Mir335 (microRNA 335): (TS28, RT-PCR) PMID:17597072
- Blm: (TS28, northern) PMID:9808625
- Zwilch: (TS28, knock-in reporter) PMID:24194600
- Chrdl1: (TS28, northern) PMID:11401399
- Ankrd54: (TS28, northern) PMID:19064729
- Btg2 (BTG anti-proliferation factor 2): (TS28, northern); (TS28, RNA in situ) PMID:18195048; 1 more
- D11Pas61: (TS28, RT-PCR) PMID:12383505
- Prdx2: (TS28, RT-PCR); (TS28, northern) PMID:9714804
- Hgf: (TS28, RNase protection) PMID:8081873; (TS28, RT-PCR)
- Hnrnpd: (TS28, western) PMID:11103939
- Ddx39a: (TS28, knock-in reporter) PMID:24194600
- Ankfy1: (TS28, knock-in reporter) PMID:24194600; (TS28, western) PMID:28588446
- Fxyd2: (TS28, RT-PCR) PMID:11526196
- Rap1a: (TS28, western) PMID:16382154
- Tmprss6: (TS28, RT-PCR) PMID:12744720
- Trim28: (TS28, northern) PMID:8986806
- Pld2: (TS28, northern) PMID:9307024
- Hand2os1 (Hand2, opposite strand 1): (TS28, RT-PCR) PMID:31273086
- Egf: (TS28, RT-PCR)
- Kdm6a: (TS28, northern) PMID:9499428
- 1700012B09Rik: (TS28, RT-PCR) PMID:28666954; (TS28, RT-PCR) PMID:27914912; 1 more
- Dock5: (TS28, northern) PMID:18820033
- Abl2: (TS28, western) PMID:9883720
- Txk: (TS28, northern) PMID:7542761; (TS28, northern) PMID:7829530
- Socs1: (TS28, knock-in reporter) PMID:24194600
- Lpar5: (TS28, RT-PCR) PMID:16774927; (TS28, northern) PMID:16774927
- Pask: (TS28, northern) PMID:11688972
- Sos1: (TS28, northern) PMID:1631150
- Pabpc1: (TS28, RT-PCR) PMID:15630085; (TS28, immunohistochemistry) PMID:30302808
- Mas1: (TS27, RT-PCR) PMID:7894489; (TS28, RNase protection) PMID:11798184
- Map4k1: (TS28, northern) PMID:9003777
- Abo: (TS28, knock-in reporter) PMID:24194600
- Cd2: (TS28, RT-PCR)
- Frs3: (TS28, RT-PCR) PMID:11335123
- Ptger2: (TS28, RT-PCR)
- Wdr47: (TS28, western) PMID:32320668
- Hk2 (hexokinase 2): (TS28, western) PMID:32152094; (TS28, RT-PCR) PMID:31202927; 2 more
- P4ha3: (TS28, RT-PCR) PMID:41999892; (TS27, RT-PCR) PMID:41999892
- Clec2d: (TS28, northern) PMID:11278931; (TS28, RNA in situ) PMID:11278931
- Tspyl1: (TS28, RT-PCR) PMID:9730615; (TS28, northern) PMID:9730615
- Fry (FRY microtubule binding protein): (TS28, RT-PCR) PMID:11353515
- Smad1: (TS28, RT-PCR) PMID:9566949
- Adgrf2: (TS28, RT-PCR) PMID:22837050
- Ccl27a: (TS28, northern) PMID:10559234
- Stim1: (TS28, RT-PCR) PMID:27399837; (TS28, knock-in reporter) PMID:18488020
- Gata1 (GATA binding protein 1): (TS28, RT-PCR) PMID:15344908; (TS28, RT-PCR) PMID:18800919
- Rabgap1l: (TS28, northern) PMID:10585558
- D11Pas75: (TS28, RT-PCR) PMID:12383505
- Mir124a-1: (TS28, RT-PCR) PMID:17462994
- Mir9-2: (TS28, RT-PCR) PMID:17597072
- Vsir: (TS28, northern) PMID:21768399; (TS28, knock-in reporter) PMID:24194600
- Rtl3: (TS28, RT-PCR) PMID:15716091
- Psg17: (TS28, RT-PCR) PMID:8618851
- Chrd: (TS28, northern) PMID:11401399
- Slc31a1: (TS28, RNA in situ) PMID:11391004
- Wbp1l: (TS28, knock-in reporter) PMID:24194600
- Ifitm1: (TS28, RT-PCR) PMID:18505827
- Frk: (TS28, RT-PCR)
- Fitm2: (TS28, knock-in reporter) PMID:24194600
- Cisd1: (TS28, RT-PCR) PMID:17376863
- Isl1 (ISL1 transcription factor, LIM/homeodomain): (TS28, immunohistochemistry) PMID:23601687
- Fermt1: (TS28, RT-PCR) PMID:16876785; (TS28, northern) PMID:16876785
- Fam246a: (TS28, RT-PCR) PMID:32668405
- Mllt3: (TS28, RT-PCR) PMID:11439343
- Hacd1: (TS28, RT-PCR) PMID:26160855
- Itpr2: (TS28, RT-PCR) PMID:11860456
- Yy1: (TS28, RT-PCR) PMID:19638226; (TS24, RT-PCR) PMID:19638226
- Inpp5e: (TS28, knock-in reporter) PMID:24194600
- Scmh1: (TS28, northern) PMID:10653359
- Ldlr: (TS28, northern) PMID:8013374
- Efs: (TS28, RT-PCR); (TS28, northern) PMID:8570184
- Ciz1: (TS28, RT-PCR) PMID:22366453; (TS28, northern) PMID:22366453; 2 more
- Asf1a: (TS28, RT-PCR) PMID:21987787
- Ltbp2: (TS28, knock-in reporter) PMID:24194600
- Ndrg1: (TS28, knock-in reporter) PMID:24194600
- Adgrb2: (TS28, knock-in reporter)
- Atp6v1g1: (TS28, northern) PMID:12527205; (TS28, northern) PMID:12133826
- Pcdhb8: (TS25, RT-PCR) PMID:19956686
- Canx: (TS27, RT-PCR) PMID:18528784
- Tgfbr2: (TS28, northern) PMID:8119124
- Cldn5: (TS28, RT-PCR) PMID:14614146; (TS28, northern) PMID:9192844
- Cox7b2: (TS28, RT-PCR) PMID:34326397
- Dnmt3b: (TS28, RT-PCR) PMID:15739230; (TS28, northern) PMID:9662389; 1 more
- Arvcf (armadillo repeat gene deleted in velocardiofacial syndrome): (TS28, RT-PCR) PMID:14614146
- B3galt5: (TS28, RT-PCR)
- Marco: (TS28, immunohistochemistry) PMID:21705651
- Mrtfb: (TS28, northern) PMID:12397177
- Pbx2: (TS28, RT-PCR) PMID:11335119
- Cyb5d2: (TS28, RT-PCR) PMID:19968755
- Cpgi5563: (TS28, RT-PCR) PMID:31354981
- Cyp2c29: (TS28, RT-PCR) PMID:12745259
- Retsat: (TS28, knock-in reporter) PMID:24194600
- Pate2: (TS28, knock-in reporter) PMID:24194600
- Camk2n1 (calcium/calmodulin-dependent protein kinase II inhibitor 1): (TS28, RT-PCR) PMID:20693275
- Pde7a: (TS28, RT-PCR) PMID:11027622
- Rida: (TS28, RT-PCR)
- Ccdc50: (TS28, northern) PMID:17503326
- Slc3a2: (TS28, northern) PMID:21711689
- Tgfbrap1: (TS28, northern) PMID:20961651; (TS28, RT-PCR) PMID:20961651; 1 more
- Slc46a2: (TS28, northern) PMID:10706709
- Scn11a: (TS28, RT-PCR)
- Fzd2: (TS28, northern) PMID:10903145; (TS28, RT-PCR) PMID:18800919; 1 more
- Frs2: (TS28, RT-PCR) PMID:11335123
- Ackr1: (TS28, northern) PMID:10520743; (TS28, RT-PCR) PMID:10520743
- Herc2: (TS28, RT-PCR) PMID:27528230
- Myo1f: (TS28, RT-PCR) PMID:15112104
- Cyp39a1: (TS28, RT-PCR) PMID:12745259
- Mbp: (TS26, western) PMID:7694281; (TS28, RT-PCR) PMID:17431699
- Stau1 (staufen double-stranded RNA binding protein 1): (TS28, RT-PCR) PMID:16009965
- Fcgr2b: (TS28, RT-PCR) PMID:31202927; (TS28, RT-PCR) PMID:7664793
- Pomt1: (TS28, northern) PMID:15383666
- Cd53: (TS28, RT-PCR)
- Mdp1: (TS28, knock-in reporter) PMID:24194600
- Cxcl12: (TS28, RT-PCR); (TS28, knock-in reporter) PMID:24194600
- Arhgap15: (TS28, western) PMID:27713499
- Mycl: (TS28, northern) PMID:2470008; (TS27, northern) PMID:2470008
- Myd88: (TS28, immunohistochemistry) PMID:22666391
- Antkmt: (TS28, knock-in reporter) PMID:24194600
- Angpt2: (TS28, RT-PCR) PMID:19164599
- Nit1: (TS28, western) PMID:16864578
- Btla: (TS28, RT-PCR) PMID:31202927
- Lims2: (TS28, northern) PMID:12651156
- Ror1: (TS27, RT-PCR) PMID:27162350
- 4933409K07Rik (RIKEN cDNA 4933409K07 gene): (TS28, RT-PCR) PMID:16901643
- Zfp51: (TS28, northern) PMID:10384051
- Rnf25: (TS28, knock-in reporter) PMID:24194600
- Rbm24 (RNA binding motif protein 24): (TS28, RT-PCR) PMID:25313962
- Evi2b: (TS28, knock-in reporter) PMID:24194600
- Cnot8: (TS28, western) PMID:21741365
- Xlr5c (X-linked lymphocyte-regulated 5C): (TS28, RT-PCR) PMID:8828036
- Ermap: (TS28, northern) PMID:10721728
- Heyl: (TS28, knock-in reporter) PMID:24194600
- Adnp2: (TS28, RT-PCR) PMID:18179478
- Il1b: (TS27, RT-PCR) PMID:8138038; (TS28, RT-PCR) PMID:8953518; 1 more
- Xcr1: (TS28, RT-PCR)
- Mirc35hg: (TS28, RT-PCR) PMID:28819115
- Tor1a (torsin family 1, member A (torsin A)): (TS27, western) PMID:16364897; (TS26, western) PMID:20015956; 1 more
- H4c8: (TS27, RT-PCR) PMID:21605641; (TS28, RT-PCR) PMID:21605641
- Nid2: (TS28, immunohistochemistry) PMID:12243745; (TS28, northern) PMID:12243745
- Hmgn2: (TS28, knock-in reporter) PMID:24194600; (TS25, RNA in situ) PMID:9727833
- Tuba1b: (TS27, northern) PMID:3839797; (TS28, northern) PMID:3839797
- Mest: (TS28, RT-PCR) PMID:9601990
- Il6: (TS28, RT-PCR) PMID:8138038; (TS27, RT-PCR) PMID:8138038
- 4930503L19Rik: (TS28, RT-PCR) PMID:19622765
- Popdc1: (TS28, knock-in reporter) PMID:24194600
- Mettl16: (TS28, knock-in reporter) PMID:24194600
- Tnfrsf23: (TS28, RT-PCR) PMID:12102730; (TS28, northern) PMID:12102730
- Serpinb6a: (TS28, RT-PCR) PMID:7608171
- Nat8l: (TS28, RT-PCR) PMID:21454531
- Coro1b (coronin, actin binding protein 1B): (TS28, northern) PMID:9778037
- Fxr1: (TS28, RT-PCR) PMID:32328638
- Dyrk3: (TS28, RT-PCR) PMID:11159515; (TS28, northern) PMID:11159515
- Mbtd1: (TS28, northern) PMID:21252303
- Sav1: (TS28, northern) PMID:11027580
- Bach2: (TS28, northern) PMID:8887638
- Arl10: (TS28, knock-in reporter) PMID:24194600
- Atp13a2 (ATPase type 13A2): (TS28, knock-in reporter) PMID:24194600
- Rbpms: (TS28, RT-PCR) PMID:40602408
- Siglec1: (TS28, knock-in reporter) PMID:24194600; (TS28, immunohistochemistry) PMID:21705651
- Ednrb: (TS28, RT-PCR) PMID:10194519
- Lrrc10b: (TS28, RT-PCR) PMID:15830381
- Atf6b: (TS28, knock-in reporter) PMID:24194600
- Gldn: (TS28, RT-PCR) PMID:12642876
- Map3k5: (TS28, northern) PMID:9367868
- Srms: (TS28, RT-PCR)
- Rtl4 (retrotransposon Gag like 4): (TS28, RT-PCR) PMID:15716091
- Jak1 (Janus kinase 1): (TS28, RT-PCR)
- Ing2: (TS28, knock-in reporter) PMID:24194600
- Cfap68: (TS28, knock-in reporter) PMID:24194600
- Foxf1: (TS28, RT-PCR) PMID:19020777
- Ssc5d: (TS28, immunohistochemistry) PMID:21217009; (TS28, RT-PCR) PMID:21217009
- Tnfrsf1a: (TS27, RT-PCR) PMID:8138038; (TS28, RT-PCR) PMID:8138038; 1 more
- H2-Q9: (TS28, RT-PCR) PMID:8952959; (TS28, RT-PCR) PMID:9746747
- Cd83: (TS28, knock-in reporter) PMID:24194600
- Adgre1: (TS27, immunohistochemistry) PMID:17628549; (TS28, RT-PCR) PMID:23762286; 5 more
- Ppp1r3b (protein phosphatase 1, regulatory subunit 3B): (TS28, northern) PMID:16949035
- Ifitm3: (TS28, RT-PCR) PMID:18505827
- Slc38a1: (TS28, RT-PCR) PMID:31570606
- Slc6a12: (TS28, RT-PCR)
- Cnppd1: (TS28, knock-in reporter) PMID:24194600
- Fbxo6: (TS28, northern) PMID:12939278
- Nek2: (TS28, knock-in reporter) PMID:24194600
- Zfp36l1: (TS28, RT-PCR)
- Plekha3: (TS28, knock-in reporter) PMID:24194600
- Prkaca (protein kinase, cAMP dependent, catalytic, alpha): (TS28, RT-PCR)
- Itgb2: (TS28, RT-PCR)
- Cytl1: (TS28, RT-PCR) PMID:32736681; (TS28, RT-PCR) PMID:17644814
- Gba1: (TS28, northern) PMID:11749048
- Pim1: (TS25, RNA in situ) PMID:10713710; (TS28, northern) PMID:9294606; 2 more
- Ca8: (TS28, RT-PCR) PMID:31202927
- Bicdl1: (TS28, western) PMID:20360680
- Szt2: (TS28, northern) PMID:19624305
- Msh5: (TS28, RT-PCR) PMID:10556423
- Siglece (sialic acid binding Ig-like lectin E): (TS28, northern) PMID:11171044
- Cd79b (CD79B antigen): (TS28, RT-PCR)
- Mrpl51: (TS28, knock-in reporter) PMID:24194600
- Hlx: (TS28, northern) PMID:1672660; (TS28, RNase protection) PMID:1672660
- Slc39a1: (TS28, northern) PMID:14525987; (TS28, RT-PCR) PMID:14525987
- Slc22a4: (TS28, RT-PCR) PMID:11010964
- Hbs1l: (TS28, western) PMID:30707697
- Lipn: (TS28, knock-in reporter) PMID:24194600
- Tmsb15b2: (TS28, RT-PCR) PMID:19233202
- Tnf: (TS27, RT-PCR) PMID:8138038; (TS28, RT-PCR) PMID:8138038; 1 more
- Manf: (TS28, RT-PCR) PMID:18718866; (TS28, northern) PMID:18718866
- Clec4d: (TS28, northern) PMID:9660840
- Rai1: (TS28, knock-in reporter) PMID:17517686
- Foxd4: (TS28, RNase protection) PMID:7689224
- Homer2 (homer scaffolding protein 2): (TS28, RT-PCR) PMID:10493740
- Wasf1: (TS28, RT-PCR) PMID:16723544
- Avpr1b: (TS28, RT-PCR)
- Lcn2: (TS28, knock-in reporter) PMID:24194600
- Wtip: (TS28, knock-in reporter) PMID:24194600
- Kat2a: (TS28, northern) PMID:9742083
- Acap3: (TS28, western) PMID:27330119; (TS28, RT-PCR) PMID:27330119
- Aopep: (TS28, knock-in reporter) PMID:17803194; (TS28, knock-in reporter) PMID:24194600
- Fktn: (TS28, northern) PMID:12408965; (TS28, RT-PCR) PMID:12408965
- Lmna: (TS28, immunohistochemistry) PMID:2680424
- Sigmar1: (TS28, northern) PMID:14622179
- Eef1a1: (TS28, RT-PCR)
- Sf3a3: (TS28, RT-PCR) PMID:21283520
- Fam3c: (TS28, western) PMID:27256505
- Ubqln4: (TS28, northern) PMID:20940304; (TS28, northern) PMID:11162551; 1 more
- Slc8a3 (solute carrier family 8 (sodium/calcium exchanger), member 3): (TS28, RT-PCR) PMID:31202927
- Cox8c: (TS28, RT-PCR) PMID:34326397
- Tmsb15a: (TS28, RT-PCR) PMID:19233202
- Snrnp70: (TS28, RT-PCR) PMID:21283520
- Hapln1: (TS28, knock-in reporter) PMID:24194600
- Ntn4: (TS28, knock-in reporter) PMID:24194600
- Pctp: (TS28, RNase protection) PMID:8645232
- Hint3: (TS28, RT-PCR) PMID:12748294
- Pibf1: (TS28, knock-in reporter) PMID:24194600
- Idh1: (TS28, western) PMID:25218477
- Klk1b4: (TS28, RT-PCR)
- Usp16: (TS28, RT-PCR) PMID:35640597
- Kit: (TS27, immunohistochemistry) PMID:10029587
- Cdc14a (CDC14 cell division cycle 14A): (TS28, knock-in reporter) PMID:24194600
- Tnmd: (TS28, RT-PCR) PMID:11162640; (TS25, RNA in situ) PMID:11357195
- Rbms1: (TS28, knock-in reporter) PMID:24194600
- Rbm26: (TS28, knock-in reporter) PMID:24194600
- Casc3: (TS28, knock-in reporter) PMID:24194600
- Strap: (TS28, northern) PMID:9856985
- Amh: (TS28, RNase protection) PMID:8541848
- Tmod1: (TS28, knock-in reporter) PMID:25721257
- Bax: (TS28, RT-PCR)
- Fbxo30: (TS28, knock-in reporter) PMID:24194600
- Id1: (TS28, RT-PCR) PMID:8139914; (TS28, RT-PCR)
- Rab6a: (TS28, western) PMID:20360680
- Ptpn2: (TS28, northern) PMID:1731319
- Krt9 (keratin 9): (TS28, knock-in reporter) PMID:24194600
- Mrps22: (TS28, RT-PCR) PMID:32376682
- St6galnac2: (TS28, RT-PCR) PMID:10381338
- Prss12: (TS28, RT-PCR)
- Slc16a2: (TS28, northern) PMID:9545634
- Gpr37 (G protein-coupled receptor 37): (TS28, RT-PCR)
- Kcnj5: (TS28, northern) PMID:9073506
- Sptan1: (TS28, northern) PMID:1467942
- Rtl9: (TS28, RT-PCR) PMID:15716091
- Eras (ES cell-expressed Ras): (TS28, northern) PMID:12787504; (TS28, RT-PCR) PMID:28117393
- H2-Q8: (TS28, RT-PCR) PMID:8952959; (TS28, RT-PCR) PMID:9746747
- Nme2 (NME/NM23 nucleoside diphosphate kinase 2): (TS28, northern) PMID:12383506; (TS28, northern) PMID:10452942; 1 more
- Lat2: (TS28, RT-PCR) PMID:11003705
- Bmi1: (TS28, western) PMID:9571155; (TS28, RT-PCR) PMID:19020777; 1 more
- Wnt9b: (TS28, RT-PCR) PMID:11786923
- Hoxb6: (TS27, RT-PCR) PMID:9108390; (TS26, RT-PCR) PMID:9108390; 2 more
- Faim: (TS28, northern) PMID:11483211; (TS28, RT-PCR) PMID:11483211
- Fbxw8: (TS28, western) PMID:17998335
- Abcb10: (TS28, northern) PMID:10835348
- Ptprs: (TS28, knock-in reporter) PMID:24194600
- H4c14: (TS27, RT-PCR) PMID:21605641; (TS28, RT-PCR) PMID:21605641
- Nedd8: (TS28, western) PMID:15183309
- D11Pas56: (TS28, RT-PCR) PMID:12383505
- Ly6g: (TS28, immunohistochemistry) PMID:11139227
- Ergic3: (TS28, RT-PCR) PMID:23055939
- Vbp1: (TS28, northern) PMID:9931330
- Noa1: (TS28, northern) PMID:16380119
- Rdx: (TS28, knock-in reporter) PMID:24194600
- Lrch1: (TS28, knock-in reporter) PMID:24194600
- Pgf: (TS28, RT-PCR) PMID:8903720
- Eno2: (TS28, RT-PCR)
- Eif4e: (TS28, RT-PCR) PMID:26095252; (TS28, western) PMID:26095252
- Twist1: (TS28, RT-PCR) PMID:7547472
- Ppp1r14b: (TS28, northern) PMID:8670283
- Ghrh: (TS28, RT-PCR)
- Glipr2 (GLI pathogenesis-related 2): (TS28, RT-PCR) PMID:33222586; (TS28, western) PMID:33222586
- Gprc6a: (TS28, knock-in reporter) PMID:24194600; (TS28, RT-PCR) PMID:15816861
- Zfp521: (TS28, northern) PMID:19095088
- Snai3: (TS28, northern) PMID:10606664
- Pik3cb: (TS28, northern) PMID:11919689
- Htr3a: (TS28, RT-PCR)
- Lrp5: (TS28, northern) PMID:10049586; (TS28, RT-PCR)
- Eaf2: (TS28, northern) PMID:14517999
- Tet3: (TS28, RT-PCR) PMID:20639862
- Slc39a7: (TS28, RT-PCR) PMID:15112104; (TS28, knock-in reporter) PMID:24194600
- Nfia: (TS28, northern) PMID:9056636
- Crym: (TS28, knock-in reporter) PMID:24194600
- Bcas3: (TS28, RT-PCR) PMID:16099728
- Nrm: (TS28, immunohistochemistry) PMID:28600179; (TS26, western) PMID:28600179
